T helper17 (Th17) cell, Brain, Intracranial Aneurysm
Homo sapiens, CellMarker 2.0

Cell Ontology: CL:0000899
Papers: Dysregulation of CD4(+) T Cell Subsets in Intracranial Aneurysm. DNA and cell biology 2015 (PMID 26667180)
Tissue: Brain
Condition: Intracranial Aneurysm

Marker genes (2):
- CXCR3 (C-X-C motif chemokine receptor 3): experiment (PMID 26667180)
- CCR6 (C-C motif chemokine receptor 6): experiment (PMID 26667180)
